Organism: Homo sapiens
Source: MSigDB 2026.2.Hs, KEGG legacy pathways

Members (14):
A4GALT, B3GALNT1, B3GALT5, FUT1, FUT2, FUT9, GBGT1, GLA, HEXA, HEXB, NAGA, ST3GAL1, ST3GAL2, ST8SIA1

Gene set: KEGG_GLYCOSPHINGOLIPID_BIOSYNTHESIS_GLOBO_SERIES
Glycosphingolipid biosynthesis - globo series
Exact source: hsa00603
